Organism: Mus musculus
Source: MSigDB 2026.2.Mm, Mammalian Phenotype Ontology

Members (722):
Eeig1, Usp38, Rnf126, Mir451a, Atp1a3, Gpr35, Scn5a, Sgcd, Sdc1, Kitl, Aifm1, Ifitm3, Pik3cb, Rnf39, Rnf123, Gm16685, Mdm2, Zdhhc1, Gstz1, Sec1, Fan1, Cerk, Lypd8, Ifih1, Vdr,
Sting1, B3gnt6, Agbl5, Ffar2, Bpifa1, C3, Fitm1, Ifngr1, S1pr3, Mlxipl, Aqp4, Asgr1, Zcchc3, Ddx60, Peli1, Il27ra, Il13, Fas, Cx3cr1, Atp2a2, Blmh, C4b, Nos1, Aqp3, Tlr3,
Gnai2, Cd3e, Slco1b2, Npas4, Fabp3, Ash1l, Pgap4, Dusp11, Htr2c, Usp49, Gpx4, Skil, Lama4, Il17re, Il6, Hmgxb4, Fpr2, Fam3a, Lcn2, Ociad1, Trim65, Tmprss11f, Adh1, Fcer1g, Rnf115,
Hspa1b, Pparg, C1qtnf4, Copg1, Csnk1g2, Itgb1bp2, Rigi, Hpcal1, Enpp3, Gsdma, Parg, Reg2, Tbk1, Prkn, Nfkb2, Tigar, Diaph1, Slc10a1, Slc25a47, Hp, Bcl3, Rbfox3, Socs4, Tpmt, Xpo7,
Casp12, Fndc5, Ptpn6, Rtp4, Trp53inp1, Clec7a, Il12b, Kctd9, Irf1, Parp1, Fam3d, Cabin1, Tor1a, Mbl1, Ccdc88b, Mst1r, Ywhaq, Arhgap18, Pzp, Vim, Gzmb, Ifng, Hspb8, Ticam1, F13a1,
Trim25, Cuzd1, Peli2, Gsta3, Trp53bp1, Rpl27a, Cdadc1, Rb1, Klhl22, Brca2, Marchf5, Tmem219, Slamf6, Sfn, Smarcal1, Selenop, Muc5b, Cgas, Ahr, Ppara, Gatm, Cxcr2, Per2, Fads2, Scube1,
Mylk3, Otc, Pdcd1lg2, Ccng1, Fibcd1, Zfyve1, S100a9, Cd274, Ebi3, Dsg2, Siglech, Fads1, Ltb, Usp21, Prf1, Ank1, Dclre1a, Oprm1, Rgn, Lta, Il36g, Rhbdf2, Yod1, Trp53, Gt(ROSA)26Sor,
Dock2, Pklr, Slc4a1, Thbd, Snx8, Nfkbia, Gsdmd, Ccm2l, Kcnj11, Adm2, Il33, Timp4, Alkbh7, Fcmr, Bdkrb2, Rdur, Jak3, Tfeb, Tnfsf10, Serpinb1a, Rab26, Map3k8, Hamp, Trim41, Cd300a,
Mavs, Bcl2a1a, Micu2, Hcst, Ptch1, Il1b, F8, Irgm2, Clec4d, Agbl4, Cth, Nkg7, Rag2, Nlrp6, Ptgdr, Pdcd1, Sdc4, Lif, Agtr2, Ighg1, Nr1h2, G6pc3, Adh5, Strip2, Ccr1,
Rac2, Rhcg, H2ax, Vasn, Edil3, Atp5if1, Pilrb1, Il19, Antxr2, Stip1, Nlrc4, Tnxb, Kcnj8, Esr2, Lox, Cxcr3, Cfp, Hgfac, Adprs, Mdm4, Paxx, Clec12a, Il6st, Ccr2, Apba3,
Ddx39b, Cyld, Serpine1, Slc48a1, Ip6k2, Erp44, Galt, Rnf186, Ifi35, Mertk, Muc2, Gucy1a1, Kcnip1, Sln, Rraga, Cd47, Rorc, Kl, Tpsg1, Zfp148, Mboat4, Ryr2, Zfp292, Glp2r, Usp20,
Il17a, Serpina10, Il15, Il2ra, Map2k3, Fcna, Mbtps1, Ptgs1, Abcc4, Cops6, Myd88, Socs1, Mycl, Map3k1, Flt3, Gpa33, Atf6, Trpm7, Map1lc3b, Gpr15, Tnfrsf1a, Plat, Sirt2, Nfe2, Havcr2,
Nfkb1, Tlr4, Selenok, Cacna1a, Aim2, Jam2, Fitm2, Dino, Irf8, Fgl2, Lgals3, Spindoc, Pla2g2d, Slc29a3, Trim27, Rassf5, Il10, Hmox1, Mecom, Nrg1, Stat4, Hmgn1, Usp1, Psmb10, Cdkn1a,
Hspa12a, Tmprss2, Fus, Ache, Tnfaip8l1, Il34, Slc38a8, Trim8, Ifit1, Foxo3, Cacna1c, Crlf2, Pik3cg, Il1r1, Lepr, Tmem258, Notch3, Trim38, Mgst2, Cd226, Ncoa3, Eif2ak2, Adora2b, Fcnb, Irak2,
Ube2s, Mus81, Pcsk1, Adam28, Ncf1, Pex7, Ctnna3, Aicda, Slfn2, Mmp7, Ighg2c, Lst1, Hmox2, Il23a, Mir139, Tnfrsf10b, Elane, Nmi, Fbxo7, Myo1d, Pten, Drd2, Abtb2, Trafd1, Chd7,
Cd209b, Lrrc8e, Rassf1, Bpgm, C5ar1, Tlr2, Marco, Timp3, Lasp1, Rgs4, Cd200r1, Cd14, Gbp2b, Stat1, Morrbid, Rprm, Gucy2c, Mical1, Pon3, Cimap2, F2r, Lsm3, Ifnar1, Cd1d1, Cxcl5,
Drd1, Gclm, N4bp1, Pmaip1, Tnf, Pnpla6, Clec4n, Gbp2, Sgk1, Dnase1, Fah, Hcfc2, Pglyrp3, Tap1, Ctsg, Trim13, Neurl3, Foxn1, Spp1, Olah, C3ar1, Igdcc4, Plin5, Utrn, Oasl1,
Nfkbib, Sarm1, Gpx3, Rnf144b, Kif4, Abca2, Slc5a7, F3, Fpr1, Stat2, Rnf8, Adamdec1, Sphk1, Arx, Tyk2, Cpa3, Npy2r, Bag5, Slc19a2, Tmem268, Cd44, Rnf122, Mcph1, Trim14, Tiparp,
Postn, Mto1, Lcn10, Bche, Hspa4l, Rangrf, Fem1a, Klhdc10, Sod3, Ptgs2, Mre11a, Nod2, Pias1, Blk, Ceacam1, Ccdc50, Cnr1, Nlrp9b, Rad54l, Eef2, Camp, Ncr1, Hrh1, Sbspon, Il25,
Egfr, Gnaz, Vtcn1, Rnf144a, Scn1a, Pnpla8, Abraxas1, Babam1, Mir146, Habp2, Cyrib, U90926, Mir145a, Npy1r, Sh3yl1, Xaf1, Sprr2f, St6galnac1, Anxa1, Cr2, Il6ra, Echs1, Sod1, Stk38, Nox4,
Jchain, Mapk9, Fkbpl, Mapkapk2, Nos2, Wif1, Wwp2, Ivns1abp, Icam1, Klf15, Otud3, Lrrc55os, Txnip, Tert, Usp18, Timp1, Thop1, Cd209a, Pros1, B2m, Usp15, Hspb6, Tlr5, Vsig4, Dpp4,
Pglyrp4, Kmt2e, Nectin1, Trpv2, Ace2, Batf2, Amacr, Tlr9, Apcs, Eif2ak4, Irf7, Tnfaip3, Htr7, Cnnm4, Nos3, C5ar2, Hectd3, Tslp, Plcl1, Ing1, Muc4, Cyp2e1, Crp, Dhx58, Pde4b,
Gbp7, Mmp9, Rhbdd1, Gas6, Pglyrp2, Cpb2, Adgre5, Klrk1, Retnlb, Marchf2, Pld1, Agrp, Camk2g, Il4, Atm, Edn2, Cd36, Clic4, Lao1, Trim35, Atp6ap2, Kit, Trim29, Ly75, Cftr,
Muc13, BC028528, Coq6, Mdc1, Plekha7, Abcb6, Slc22a4, Als2, Grm7, Fyn, Cxcr4, Ewsr1, Il13ra2, Klk8, Aldob, Pla2g7, Nfe2l2, Cand1, Foxp3, Ubl7, Nbn, Lemd2, Yipf6, Clcn3, Angptl4,
Brca1, Terf2ip, Tgm2, Rhbdd3, Scai, Mff, St3gal5, Bid, Ing4, Lat2, Ppargc1a, Chek2, Mgmt, Il12a, Adgrv1, Asgr2, Stat3, Kdm1a, Cd19, Ucp2, Raf1, Ifit2, Peli3, Gpr108, Rad54b,
Tirap, Mir144, Mrc1, AW112010, Aldh2, Casp4, Sros1, Kcnk2, Penk, Khsrp, Rbm38, Zup1, Mtdh, Kcp, Cyp1a1, Enpp1, Sertad3, Ripk3, Nabp2, Clec4e, Nos1ap, Slpi, Ccl2, Akr1c13, Prap1,
Uimc1, Pglyrp1, Plg, Snai2, Nr1d1, Insr, Faim, Parp2, Zdhhc9, Msr1, F9, Pls1, Mpo, Srxn1, Nr1h3, Uggt1, Marchf3, Zranb1, Abcc10, Ryr1, Adam17, Creb3l3, Vcl, Ang, Pilra,
Otud7b, Snrnp40, Ythdf3, Mpeg1, Nwd1, Adipoq, Gdf15, Myzap, Trim40, Plekhm2, Cblif, Proz, Klra8, Foxe3, Il22, Sostdc1, Trpm2, Dusp1, Ace, Scgn, Cav1, Erc1, Tmem126b, Tmem106a, Il27,
Prkdc, Apod, Camk2d, Tfpi2, Pgap3, Ralbp1, Cat, A4galt, Metrnl, Nrp2, Mug1, Abcc1, Sp140, Acadvl, Btk, Nr1h4, Ercc1, 1700016L21Rik, Alg13, Tnfrsf14, Adh7, Atg3

Gene set: MP_ABNORMAL_INDUCED_MORBIDITY_MORTALITY
differences from the expected diseased state or death caused by an external intervention
Exact source: MP:0001657
